ADGRA1 (Homo sapiens): relations recorded in curated interaction databases

ADGRA1 interacts with DLG1 (IntAct) [PMID 24550280].